Organism: Homo sapiens
Source: Harmonizome dataset DisGeNET Gene-Disease Associations
Set type: disease
Association: gene-disease associations curated from genetic association studies
Measurement: genetic association by data aggregation from genome-wide association and other genetic association studies

Genes (30):
ANXA2, AQP4, SMPD1, EIF5AL1, DES, CRISP2, MSN, CKM, FKTN, CAPN1, ANO5, LMNA, THBS1, CA3, CTHRC1, TRIM63, ANKRD2, SGCG, DYSF, PLAAT4, DCN, CAPN3, SPZ1, TOR1AIP1, DMD,
EIF5A, ALB, SMAD3, BGN, PRSS55

Set: Dysferlinopathy
Link: https://www.disgenet.org/browser/0/1/0/C2931687
